Organism: Candidozyma auris
Source: Gene Ontology annotations
Aspect: biological process
Further genes annotated only to more specific terms: 897
Evidence codes: IEA electronic annotation

Genes annotated directly: acts upstream of or within, IEA (4):
CJI97_000521, CJI97_005608, CJI97_001964, CJI97_002151

GO term: macromolecule biosynthetic process
The chemical reactions and pathways resulting in the formation of a macromolecule, any molecule of high relative molecular mass, the structure of which essentially comprises the multiple repetition of units derived, actually or conceptually, from molecules of low relative molecular mass.
Identifier: GO:0009059
Synonyms: biopolymer biosynthetic process; macromolecule anabolism; macromolecule biosynthesis; macromolecule formation; macromolecule synthesis
Parent terms: is a biosynthetic process; is a macromolecule metabolic process
Child terms with annotated genes: polysaccharide biosynthetic process (11); aminoglycan biosynthetic process (6); translation (342); translational elongation (19); glycoprotein biosynthetic process (41); gene expression (827); lipoprotein biosynthetic process (1); cell wall macromolecule biosynthetic process (6); nucleic acid biosynthetic process (400); protein biosynthetic process (342)
